Organism: Homo sapiens
Source: Enrichr library Pfam Domains 2019
Set type: genes whose proteins contain a domain or belong to a family
Resource: https://pfam.xfam.org/

Genes (9):
CSF2RB, F3, IFNAR1, IFNAR2, IFNGR2, IL10RB, IL20RA, IL20RB, IL22RA2

Gene set: Interfer-bind
